DEL
Homo sapiens, Harmonizome dataset GDSC Cell Line Gene Expression Profiles

Set type: cell line
Association: gene-cell line associations by differential expression of gene across cell lines
Measurement: gene expression by microarray

High expression (221):
DMRT1, NVL, KIR2DS1, GALNT2, FAM50B, GPR171, GALNS, TNFRSF4, RYR2, MTR, SMYD3, GPX5, PRCC, IL9, CSF1R, RHBDD3, IL1R2, GTF3A, ADGRE2, BATF3, F12, DISC1, ALK, SOCS3, TMPRSS11D,
ADAMTS2, TNFRSF25, CD47, KIR2DS2, IRF5, RAB15, HLX, RBM34, TEK, NPHP4, SH2D2A, MYBPC2, EXOC2, SCYL3, SBNO2, LGTN, TBCA, TIMP1, MC1R, KIR2DS5, NME7, KIR3DL1, PLP2, PRF1, THPO,
RGS14, PGK1, TNFRSF8, KBTBD11, SYN1, ALB, CCDC91, TRAF3IP3, NPAS3, AOAH, NOD2, IL26, GZMB, RPS27A, PGS1, POMC, RORA, IL2RA, SLC5A7, NCALD, ANO3, HDC, SERPINA1, STAT1, PSME1,
SNRPE, SFXN1, CFI, HSD17B7, RAD17, PRMT2, GPLD1, PFKFB3, TNFRSF10C, GGT1, ZSCAN12, KIR2DL5A, SEMA4D, VPS37A, TMPRSS3, ITK, RUFY1, CRTAC1, NOP56, IGLJ3, RCAN2, IER5, LOC440895, SAMD4A, PHF7,
TM6SF1, RACK1, IL10, SLC12A8, KIR3DL3, BTF3, IMPDH2, THUMPD2, SMYD2, ZNF75D, CD226, VPS16, DHRS4, RPL10A, HLA-DRB4, LCAT, DOK5, GAS1, HILPDA, SQOR, TRPC3, GATM, HLA-DRB6, FUT7, IGHV1-69,
PPP2R2B, CIDEB, CELSR3, IL2RB, PKM, IGHG1, NDFIP1, HCK, ZC3H11A, BMP10, COX7C, AQP9, LARS2, CD300C, RPS9, FLJ11292, SLC26A4, TCN2, ZNF395, AGO4, HADHA, MTERF4, ALLC, CDRT4, CD93,
TINF2, RPL36AL, ENO1, NKG7, RPS7, FYCO1, PRDX2, FOXP3, C2, RPL35, CLU, BCOR, RAB33A, SPAG8, MED7, NINJ2, PTPRN2, SELPLG, SOCS1, ANKRD7, KIR2DL3, RPA4, COG2, GPR85, TREX2,
KIR3DL2, IRF4, TMSB10, KRT76, RPS14, FBXL12, DGCR11, FBXO17, GGTLC1, ZBED2, RPL38, GRK4, APOM, RALGDS, ASXL1, NDUFA2, AIM2, CD160, BCL3, IL18RAP, NFIL3, RNASE2, CAMLG, IL1R1, LOC647070,
CLK4, ARHGEF10, ASIC1, NDST2, HADHB, SEC31B, TACO1, CLEC3B, RPS4X, ALDH8A1, NPEPPS, DEGS1, IARS2, ABHD14A, KIF21B, OPTN, FARS2, ZNF22, EFHD2, EXOC3, CACNA2D3

Low expression (134):
TRIM45, ZNF20, DNAI4, GPRASP1, GNPTAB, RABGAP1L, SQLE, JADE3, TMEM97, ZNF223, OAZ3, LIPE, ZNF136, OPA1, TRAF2, SLC1A7, VAV3, TMEFF1, CHMP1B, DLG1, NPL, MORC4, CPEB3, KCNMB4, PDZRN3,
INPP5F, RMND5A, ARHGAP35, ZDHHC14, TMLHE, PTK2, KIF3C, PCYT2, BCAS4, PRKAG2, COTL1, SIGLEC15, ROM1, LARP6, MAPK6, TMEM33, JUP, ATF7, IPO8, RPRD1A, ADRA1A, UNC119, MANSC1, ADAT1, ATP1A1,
TSC22D1, NRIP1, CLTC, DBNDD2, PCDHGA10, NECTIN2, CROCC, BLVRA, NSF, DYNLT3, PLEKHA1, MDK, UGT1A6, CBR1, MMP15, ASAP3, CUZD1, TESK2, STAG2, COQ2, PSTPIP2, BTBD3, CTPS2, ZNF137P, ZNF44,
AFG3L2, NPY6RP, AFAP1, FRMD4A, TCF7L2, NHLRC2, SWAP70, SKAP1, WWC3, MNS1, SIAH1, MTFR1, DOHH, GLB1L, GAL3ST4, RRAS2, CEP192, AK1, ATP13A3, ASAP1-IT1, RNF17, HPS5, FMO4, AREG, PIGN,
PIP5K1B, CCNG2, MATN3, ZFAND6, TGFBR3, SPG21, DHDDS, SLC35D2, FBXW7, KDM5B, NR5A2, GALR3, PDLIM2, ZNF702P, RARG, MON1B, BAG4, HYAL1, MAGED1, STAM, SNX9, PIK3C2A, SLC30A4, SRPX, PLXND1,
SLC15A3, TM4SF4, PAOX, FOXO3, CASP8AP2, OTULINL, TEX2, TRAPPC3, DLG4
